Set: H2AK5ac_IMR90
Species: Homo sapiens
Database: Harmonizome dataset Roadmap Epigenomics Histone Modification Site Profiles
Set type: histone modification site profile
Association: gene-histone modification site profile associations by modification of histone near gene in cell or tissue
Measurement: histone DNA-binding by ChIP-seq

Genes (1867):
TTC32, CCDC71, SMARCE1, PAN2, CDC42SE1, ATP5MC2, STMN1, TNKS2, OR2F2, MIR320A, ZER1, DDX50, DOLK, ZNF384, MIR3155A, ITGB2, FJX1, ZMYM4, VMP1, POLR2M, PSMD5, IMMT, CMAHP, GDPD4, RFC2,
AVPR2, RPS3A, ZNF274, MDS2, KCTD18, NAA60, CS, TNC, ZNF562, USO1, CNPY2, METTL6, TMF1, BHLHE41, MAU2, WSB1, SNHG32, PTPRJ, TWNK, HSPE1, XRCC1, KCTD13, COMMD4, PNPLA3, DENND6A,
TRNT1, ASB16, SNTB1, HDDC2, UBALD1, UBR1, VPS4B, GPD2, HOMER3, CD59, AKAP10, PNO1, EWSR1, SPNS1, NLRP1, RIPOR1, MIR3175, PPIL3, MLC1, COX10, GPATCH3, TSPAN31, PDZD7, SLC25A29, WFDC3,
NUFIP1, CMTR1, TIMM8B, ABI3BP, SNORD25, DNAL1, SETDB1, ANXA2R, WASF2, TRIB3, ENO2, RTF2, RAB33B, TADA2A, FAM222B, METTL1, VPS35, DNAJC14, CISD3, ITCH, STAM, TARS3, YAP1, ZNF620, CACNB3,
ERAP2, MIR4724, ADISSP, TCF25, MTMR2, CSDC2, RBM8A, MIR548J, TRPC4AP, GABPB1, ABCG1, PNP, NDUFA7, NOCT, DDX19B, RANGAP1, ECHDC1, RPN2, TMEM214, RECQL5, GCLC, NUDT18, ATPAF1, ELOF1, OR2S2,
SNORD111B, PHTF2, NBAS, BMP1, B3GAT3, AHI1-DT, SERTAD3, PARVA, NAT10, EIF3A, MBD1, RNASEH1, RPS26, RPL4, NPTN, SYF2, SNAI2, CAPG, C22orf39, ERCC3, AGT, ZMYND11, C9orf43, DERL2, GTF2IRD1,
DPYSL3, NUDT22, FMN1, GFOD2, PKMYT1, LOC100128164, MIR423, GRPEL2, IFIT3, FBXL3, TOMM34, POLR2G, INPP5B, MYH9, TNFAIP1, RAPGEF2, H2BC21, DERA, CLPX, C19orf47, CFLAR, IRGQ, USP35, MAP1S, HNRNPA3,
BICD1, PSMC3IP, CLOCK, SYNPO2L, CTDSP1, OR5B2, RTL10, RPL21P44, PRELID3B, CENPK, DUS1L, HABP4, CLK1, AGA, CIAPIN1, MRPS12, NUP188, ARHGEF10L, KDM5A, HNMT, SNX29, AFG3L1P, SARS2, CDT1, TRA2A,
RAB40C, RBBP4, SNIP1, ABTB1, DARS1, ACAT2, BLOC1S6, PPP1R14B, COL18A1, SIGMAR1, SLC33A2, USP48, HEBP2, ZMPSTE24, C4orf36, SAMM50, DDX49, CHST14, COX4I1, RBMS3, CD274, CSNK1G2, GNG12, IMPACT, ABCC12,
RPL37, SLIRP, PPP1R12A, SCRN3, YY1AP1, FCF1, NEMP2, HSBP1L1, HNRNPK, SNU13, SLBP, C8orf48, SEC61A1, DDOST, MRTO4, HIPK1, COG1, NF1, TTI1, CPA4, SLC25A12, SEC31A, FUCA2, BET1, CIRSR,
CBL, EMC9, ZBTB45, HAUS4, LOC100132356, TUFT1, PITPNB, SNORA50C, AURKA, ALDH7A1, VTRNA1-2, SCYL1, LBH, SNAP23, MCEE, ZFPM2, ZBTB6, ANKFY1, ACTG2, CALCOCO2, DAZAP2, XBP1, RMI1, SNORA9, FKBP15,
EXOC7, TIGD5, SUGT1, OSTCP1, NIPAL3, UCKL1-AS1, LMAN1, TUBGCP4, CELA1, ALG1, RAI14, RRAGA, COA3, ECE2, NME1-NME2, SDHD, DCSTAMP, RPA1, NDUFC2, NAA15, RASGRP3, INTS14, IFRD2, LINC00475, SLMO2-ATP5E,
HYI, E2F7, CPSF7, WTIP, LY6K, SPTLC3, TEAD2, BTN2A2, RRP7BP, MYH16, FZD2, PIAS3, B4GALT3, SZT2, LIAT1, LIN7C, SRP14, MRI1, ZNF83, PDIA3P1, HERPUD1, FAM234A, SLC4A4, EVC2, DTWD1,
TSPYL1, SPACDR, PSMD12, DENND5A, NDUFAF7, RAB35, RPAP1, KLF9, RBM12, SNORD114-21, RPL30, DGCR6L, ZNF597, SNX17, ACY1, YAE1, EI24, HCFC1, ACOX3, AURKB, AP2A2, UBAP2L, RHOG, RPS25, ATXN1L,
CCDC77, CSNK1G1, CDK17, C21orf58, LRRC8A, PPP1R15B, SRPRA, MIR484, GUCD1, ACP2, OR51V1, TNIP2, ZNF512, TRAP1, ZNF146, MBD3, PDIA3, RBM48, SPHK2, LY96, LMBR1L, MXRA8, PDHX, DIS3L, BUD31,
YWHAG, RAB11A, PPP6C, EIF5A2, RPS21, RFT1, CHCHD1, EFEMP1, LOX, HSPD1, RIOK2, C1RL, RTRAF, ARSL, IARS1, DDIT3, DIP2C, NSRP1, ECHS1, NOP2, UFM1, SOCS3, PACS1, LRIG3, TAF12,
RPRD2, RIOK3, PGK1, IGFN1, MIR31HG, S100PBP, ATP6V0E1, DOP1B, DMPK, ZFAND2B, LINC00471, ITPA, TTLL1, MALSU1, TAGLN, FKBP1A, RRAGC, RPL17, EML4, MIR4774, IFI35, JPH2, RUSF1, ARPIN-AP3S2, PGAP3,
UBL7, CNBP, ZNF414, SS18L2, C5orf34, ZNF629, LOC100131564, STT3A, NONO, PPIB, MRPL10, FBXO22, ACYP1, TMEM9B, TP53, NOL10, CDC42EP5, NUP62, SH2D7, TMEM167A, KHNYN, LOC284865, XPNPEP1, VNN2, POLR1H,
SF3B1, SLC50A1, TMEM62, EIF4A2, DAP3, GABPB1-IT1, RARS2, CTC1, CLTA, SUPT6H, DEGS1, TPT1, MIR107, PLA2G6, OPTN, PDLIM2, UBAP2, EMC1, TGFBI, USP36, SETD5, TRIM34, CFLAR-AS1, RCBTB2, SRPK1,
CYB561D2, RPL27A, ARHGEF28, SLC8A1, NUMBL, TSC1, APOA5, ARPC4, NARF, LIPC, PIP4K2A, RPL7, SNORD46, SH2D5, TTC7A, RPL8, TOP1, CLHC1, SNORD12C, MYL6B, ORMDL2, R3HDM4, PTRH2, MIR3936, MIR3975,
RRAS, GLRX, SGF29, KDELR3, GPN1, RWDD2B, LOC100507600, IL1A, KRTCAP2, DPP3, RAB3D, TAF1D, SPRYD4, C11orf71, TRUB1, TRIT1, NT5C3B, MRPL37, SRSF1, PRDM10-DT, ARHGAP23, SLC9A8, PHF12, KRT19, SSR4,
CHMP5, MIR210, SNHG12, PPP4R3B, CAPN15, ARMH1, SF3B3, METTL2B, SNHG1, ZNF583, TRAM1, MAN2C1, IRAK2, ING4, GMEB1, LRRC73, TDP2, WIPF2, TSPAN1, DOCK1, SNX21, NECAP2, RPL7A, RPS28, NUP153,
RNF138P1, SNRPB, DESI1, CUL9, SMYD4, HNRNPUL2-BSCL2, FZD7, DIAPH1, PIP4P2, CENPN, RNF114, HYPK, ZNF770, TMX2, ENTR1, TXNDC17, UQCC1, COQ9, SYDE1, CHM, C5orf24, TMEM147, TAF1, RAMAC, TBL3,
LOC286190, GFPT1, SASH1, ARAP3, BORCS5, TM2D1, TM6SF2, ATP5PO, SF3A1, TARS1, BKGD, MED20, KDM6B, POLE2, FIS1, POLR3D, MORN1, DLC1, PAFAH1B3, SEMA3C, DSE, RIGI, MCTS1, SARNP, SNRPC,
PSORS1C2, TRAF7, TMEM106A, MIR2117, TRIB1, RB1CC1, DDX5, ZNF528, KRTAP1-5, PLD3, ARFGEF1, KLHDC2, IRF7, POLH, ERLIN2, NTN3, DEK, CLEC2B, FBXO42, ZNF143, ZCCHC24, RAB1B, TMEM39B, USPL1, AIDA,
CALHM4, TAPBPL, XRCC6, SH3YL1, MYBBP1A, MOCS3, UNC50, THUMPD2, SNORD55, C11orf58, ADH5, LAMC2, SPOCD1, MIR1249, DEPDC5, TEP1, DHRS7, HYAL3, IL4I1, GOLGA4, MCM7, IL7R, USP38, MRRF, GART,
P4HA3, PRDX5, MRPS35, YWHAE, MANF, PLSCR3, PRPF4, RAB5A, CDC26, NCAPH2, PRRC2B, ST7L, ATXN7L3, MTX3, NUP93, FNBP4, NAP1L4, GNB4, LOC100507053, TBCE, PPWD1, THAP9, SPTAN1, TICAM1, MRPL48,
WDR24, CTSS, REXO2, ERGIC2, RNF223, ZDHHC2, WSB2, NUP214, ATP6V1F, PPIL1, TBL1XR1, FKBP1A-SDCBP2, NPC1, ZFP69B, MIR92B, MAK16, BAP1, SNORA24, LPAR1, DPY19L3, RPN1, CLCN2, RPL18, URM1, PCGF2,
CEP41, TTYH3, HSPE1-MOB4, LRCH2, CTSH, NDUFS1, WDR90, DORIP1, PEX6, NT5C, SP140L, ITPKC, S100A16, FOXRED1, HNRNPA1P10, DDX46, STAT2, IFFO2, GBP2, ZSWIM1, TRIM25, DUS2, MIR4653, MIR4253, ZFPL1,
NME6, ALDH2, TTC3, BECN1, ZYG11B, RPL10, LEPROTL1, PATL1, NAGS, IFT20, YWHAH-AS1, THBS3, MIR4469, SDF2, SMAGP, STMN3, ANAPC7, ST7, GSTO1, RAD17, RBM18, RHOA, ZSCAN30, KMT2E, ATG13,
TBK1, COL6A4P1, PROSER3, USE1, ERBB2, HPD, NDOR1, GTF2E1, TSR1, ZNF584, ART4, BTF3L4, VAMP4, CFAP68, IGHMBP2, PKM, HDAC1, MRPS11, KRTAP4-8, PYY, METTL26, GTF3C2, ZNF358, PSMD9, SFXN3,
SLC5A6, PTGER1, CRYM, PIGV, UBLCP1, NPAT, GATD3, MED19, DMAP1, ALAS1, PGAP2, NAALADL2, GAK, TRIM52, OXLD1, DDX21, C18orf63, ZFP36, ROMO1, PLEKHN1, PPME1, DBF4B, MARS1, MICALL1, ACACA,
PI16, TOPBP1, THAP7-AS1, CCNI, NRF1, EIF3D, HARS2, GMPPA, ENTREP3, DNAJC5B, KPTN, CENPBD1P, H2BC10, BROX, MIR4672, ATP5MF, ISG20L2, ARPC4-TTLL3, PDE5A, CDK4, RAPH1, SFSWAP, ICE2, DBT, C11orf86,
DPH6, NEGR1, MIR641, VASP, MCMDC2, CD109, TGFBRAP1, IDH3B, TCEAL9, ACAD10, VPS28, GNG2, USP5, PIGO, PCNX2, GPALPP1, INMT, SRSF7, CHUK, LOC100131655, NPRL2, PF4V1, TTC28-AS1, NME1, MIR4514,
UFC1, PSRC1, SLC17A5, KNOP1, ZCCHC9, BLOC1S4, RPL6, ELOB, ARF3, SCNM1, TXLNA, RABL3, GOSR2, PKIB, MIR3129, NOL11, ALG8, GNAS-AS1, BET1L, NFX1, P3H3, SOCS4, C2CD2L, EVA1B, RSRC2,
UTS2B, FGF1, LOC100128993, MRPL35, EEF2, HMGCL, ARHGAP11A, PTCD2, ANXA4, RPL35A, TACO1, TNFSF10, SSU72, DYNC1LI2, CUTC, INO80E, PDIA6, ZBTB7B, CAPZA1, KIAA0753, SWI5, SAP30BP, ZSCAN22, RAB19, SLC2A12,
PPP1R1C, MIR636, BUD13, ZDHHC18, COPA, URB1-DT, PACSIN3, HIRIP3, IPPK, LSS, ZSWIM3, KHDC4, HSPB2, IBTK, DDX6, CCDC7, ZNF319, MUSK, CST3, LRRC32, ATP5MF-PTCD1, IL1B, DPM3, MIR4744, MUS81,
CRPPA, GTF2F1, FAP, SNORD48, CHD8, THUMPD3, SPATS2L, MYRF-AS1, ATF6B, ZNF587, PWP1, SEPTIN2, SIL1, EP300, RPLP1, THADA, SLC35H1, ARCN1, TBC1D15, VOPP1, RPGRIP1L, TMEM203, TRIM56, CBX3, ARF4,
EFS, ATRIP, LAMTOR3, PGGT1B, SDHAF2, PRDX2, KHDRBS1, BANF1, TBC1D23, AIFM2, COLGALT1, EVI2A, SKA3, RASL12, MIR3656, CYTH3, ALG3, UBE2M, ATP6V1E2, MARCHF4, LYPD5, GAS5, LOC100506178, FDXACB1, LDB3,
TNNC1, SLC66A3, TIGD6, NCAPH, MAB21L3, CLK2, ANAPC4, CFL1, USP8, BCL2L12, SLC75A1, HPS5, RNF139, SP2, EIF3L, THAP7, AVEN, ZNF2, VRK2, COPE, C3orf62, NDE1, PCSK7, CPLANE2, MIR1281,
NISCH, WDR82, ATXN7L1, SCAND2P, SUGP1, MED6, ACTR2, NFKBIL1, GARS1, MAP4K4, MRPL24, BAG1, WDR5B, RAB5C, EIF4H, STRAP, RPL17-C18orf32, MAGOHB, CXCL2, AREL1, MTX1, AP2M1, POLD1, FAM186A, MVB12A,
RNF215, NRDC, OXTR, LDB2, MARF1, MIR3184, SNRNP35, CLIP3, PDAP1, EPS15L1, UQCR10, CYBA, WDCP, SEC61B, MRPL43, LYSMD1, MIR3978, NACA, TBXA2R, HP1BP3, RPS5, CEP192, RAB8B, PEX10, RBPMS,
UQCRB, NANP, TCEAL1, AAAS, FPGS, MIR382, SUCLG2, TMEM168, ZFAT, RSU1, ZNF579, BIRC2, FAM131A, TYROBP, RPL39, CCT6B, MYDGF, PRORSD1P, DNAAF10, TRAPPC5, MIR4256, TMEM219, NGRN, SNORA14B, USP32,
MRPL54, MRPL57, MTHFS, SAMD9, MIR4754, MIS12, CLNS1A, JMJD7, COG3, ZNF830, RSL1D1, RPL24, CNP, LTAP1, CBX5, EIF3J, CEP63, DLG5, MRPS18A, ARIH1, NUP155, BCRP3, PKP3, CATSPER2P1, HSPB2-C11orf52,
SNUPN, SLC35A4, ARF6, NFS1, FBH1, ADIPOR1, LINC00486, ERI1, PBRM1, VPS9D1, NMT1, TGFB1I1, AK3, ADORA3, FERMT3, AKIRIN1, MIR614, LAPTM5, COPZ1, GPATCH4, MCL1, ZFC3H1, SLFN11, DNAAF5, RAC1,
RPS12, FLJ30679, PSMC6, TSLIG2, CCRL2, OLMALINC, TOMM6, RB1, UBA7, MIR4738, IL23A, H2AC8, LOC653653, NINJ1, PCNT, RPL14, TRIP6, NADK, C16orf95, SLC38A7, JAK3, TUG1, ANP32E, SF3B2, OR8D1,
PPIL4, KRCC1, RAD51C, TRMU, ATXN2L, GNL3, NMRAL2P, SNX32, ATF1, DENR, TTC1, FASTKD4, TRAF4, JCAD, TWF2, LOC100288842, ECH1, IL21R, ITGAE, ZNF747, RNF11, TIMM29, COX20, MIR3917, MLLT11,
GATC, TAF13, ZNF148, UBTD2, KRT10, MIR134, MIR30B, ADNP, COPG1, CLCC1, AAR2, KRTAP4-6, COA5, NOL6, GOLGA1, MICU3, ALDH18A1, MAPKAPK5, RABL2B, CHAMP1, PYCR3, EMC8, ZNF544, SELENOW, NSUN6,
NDUFAF3, ATP6V1G1, NDC80, LIG1, RNF126, ZNF271P, UBA6, CCND1, URB1, RINT1, ZBTB47, DCTN6, MTIF2, SUN2, INMT-MINDY4, BTN2A1, ERAP1, IRAK1, SH3TC2, NUP43, PRDM10, AMZ2P1, TTC39C, MED8, RABGAP1,
APOBEC3B, MIR4757, IRF9, SNORD60, MAPK3, HEPACAM, LAMB2, CCDC43, CKS2, ARHGAP9, LINC00163, RPS27L, VDAC2, MTHFSD, ZCCHC3, UBXN8, LSM14A, TOB2, AARSD1, ATP6V1A, MRPS21, DLD, ARAP1, PAPPA, CZIB,
MTFR1L, BRK1, C15orf40, TATDN1, CARS1, RFC4, SLC3A2, THRAP3, RBMS1, MIR4707, SPARC, SLC16A1, FAT1, ZBTB37, TOE1, IL1R1, LINC00161, OAZ2, GMFB, UFL1, NIFK, RPLP2, UCHL5, ECM1, MOCS2,
SIRAL2, EPS15, HIKESHI, PHKG2, RRN3, PA2G4, ALG2, GANC, SLIRP-OT1, STPG4, MIR181A2, PDGFC, ASIP, LAMTOR2, GATD1, DDX17, VPS33B, LYVE1, OGA, TMEM222, LFNG, SUB1, ZNF692, TMEM14B, SPCS1,
C2orf68, HNRNPA2B1, PLOD3, SNRPA, GBP3, LOC728730, SYT16, BSCL2, SNX33, PARP4, IFI44L, SUOX, LOC100506314, SSRP1, EIF2A, RPS8, SUMO2, DXO, RASGRF2, IST1, CACNB1, FTO, DHX30, TXN, PYCR1,
YIPF2, GOSR1, FTSJ3, GMEB2, SYVN1, TRIAP1, NUP160, SNRPD3, HS3ST3B1, SCD, XKR8, BNC2, SEC62, EDEM2, UBE2V2, ELFN2, ZBED6, SCCPDH, LOC400548, DGLUCY, SLC7A5, CREB5, MIR3200, GIPC1, KYAT1,
TADA3, RPS2P32, LIG3, TARS2, ZNHIT1, SIK3, NDUFS2, ZNF814, MRPL21, NECTIN4, PPM1G, NCEH1, BCAR1, PRMT9, DENND1B, APOBEC3F, CDCA5, RPS6, C19orf33, SERPINB8, GTF2F2, METTL14, PIGP, RPL31, MSN,
RBM4B, NABP1, APOM, IFITM2, UQCC3, LRRC27, MUL1, TRIM38, NUP98, C2CD3, EIF4B, ACOT13, NUP85, NUP133, ALG14, TSG101, APIP, MIR4799, LMF2, NAXE, TRMT2A, NECTIN2, MARCHF7, ADAMTSL1, WDR6,
STK11IP, LOC100131691, DNM1L, DDI1, RBM25, TBC1D8B, SERINC1, PTPA, RPL29, UBL5, CYBC1, SEC11A, TMEM138, MDM2, UBE2K, GOLPH3, PRPF3, GRPR, ITGB7, ACTN1, SYNRG, ILF2, IBA57, LPP, CD2BP2,
SRCAP, DNAJB2, B3GALT2, YIPF6, PRDX1, EIF2S2, PRKAG1, EMC4, GDAP2, TRIP11, ARHGEF1, ZNF565, QARS, LSG1, KLHL21, SLC7A6, ZWILCH, MTRF1L, MIR4282, VIT, PAFAH1B1, NTF3, PLEKHF1, CDH11, EXOSC10,
THAP2, GEMIN4, SLC31A1, CAMSAP2, HEXIM1, RFXANK, PUF60, SGSM2, BLOC1S2, CFAP97D1, EIF2AK2, PMM2, TRMT44, AHR, BCL3, CENATAC, TTLL3, ZMYM1, BTBD9, RNF4, DPH5, DDX42, GNGT2, LINC00102, UBE2C,
EEF1B2, MPI, YARS1, MUM1, STPG1, ZC3H10, DNAJA3, CMC2, TMEM175, BST1, APPBP2, COG5, CHTF8, PFAS, RANBP6, CDC42SE2, MOGS, RFX3, UTRN, HNRNPR, UBE2S, RBM22, CNIH3, ATP5F1B, TM9SF1,
ZNFX1, DGCR8, COL5A2, BBS10, IKBKG, ADAT3, ZNF546, CSF1R, POLE3, PHACTR2, ZNF106, KLHL27, XRCC4, EEF1AKMT3, IRF3, MTPAP, CASP4, ERAL1, HOXA5, GSDMC, ARPIN, HNRNPL, HSPA4, RARG, OR5B21,
MT1L, JMJD7-PLA2G4B, CA12, ORC3, POU2AF1, WDR3, NDUFS4, GPR21, PSMB5, NCOA3, KATNAL1, DEDD, DR1, BLID, FUBP3, PEX11G, RBMX, HAUS6, MRPL46, MIR4733, WIPI2, USP16, IRS1, GPR176, RUNDC1,
C2orf42, ISG20, H2BC6, AP4M1, LRRTM2, SPRED3, NQO1, SPAG9, MIR4505, TEN1-CDK3, TK2, LINC00460, MIR155HG, C4orf51, CAPRIN1, HASPIN, CHERP, EDC3, MPHOSPH10, KRT10-AS1, GCN1, LENG1, PRRC1, FAM227B, GOLGA2,
CCNQP1, GFUS, TMX2-CTNND1, SLC25A45, RO60, MDFIC, SYNJ2, IGSF23, XRCC5, APEH, TUFM, CORO1B, INPP5J, CLEC12B, MRPL22, DNAJC17, TLN2, TRAPPC4, SUSD1, MAPKAP1, SUPT4H1, TMEM244, HSPA9, SEMA3A, TANGO2,
RER1, SEC23IP, SAR1A, CEBPZ, PLEKHG7, UNK, PRMT2, SLC35D4, LOC257396, GALNT7, LOC644838, DPM1, C1orf74, SHISA5, TMEM186, ALKBH1, ICAM5, SNORD4A, HNRNPA1, TMCO4, LINC00222, AGO4, GAA, CPNE1, TGIF2,
RPS6KB2, HNRNPC, APPL2, RAP1A, RTL3, GRK6, HNRNPUL2, OXA1L, TEX22, PRDX4, RBM7, RMP64, THOC7, SH2B1, POLR1E, POLA2, LOC648987, LYZL2, MRM1, ALDOA, LOC339529, ZFAND5, CHD2, ZNF548, ARMCX4,
KDELR1, CDC42BPB, LOC644656, CFAP410, COX18, LYPLAL1, BTN3A3, CALR, OSMR, MIR4736, BRAP, LOC100505658, COMMD10, JAK2, ARL5B, PRSS23, FCRLA, CDC16, NCSTN, CCDC157, NFU1, PRPF38B, MRPS7, FAM174C, NDUFB6,
ABL2, DRAM1, SNX27, CAPRIN2, MIR4519, SRM, DZIP1L, SNRPA1, IPO7, LOC285692, FBXW2, SNORA80B, TRIP4, RHBDD3, KANSL3, GPATCH8, WDR81, P3H4, LTV1, MRPS22, TRIM55, TEN1, NCKIPSD, METTL4, H2BC15,
NDUFB9, ATP6V1G2, TCTA, EAF1, RBSN, HOXA2, APBA3, TXNL4A, KCTD21, ARSK, ACAD9, TICAM2, MTO1, XPO5, GLE1, DHRS13, PCBP4, ARRDC1-AS1, PURB, CDC37L1, DNTTIP2, REEP5, LLPH, EZH1, ANKRD12,
BDNF-AS, SMIM26, MIR718, ATM, DHRS12, YWHAH, MAPK1IP1L, SLC15A4, TOR1AIP2, SUGT1P1, H2AC15, ARHGAP28, CBLN3, ABHD17C, ADAMTS6, TBCK, CKAP5, HSP90AB1, PTGES3, RNF111, CHRNB1, SHB, SIDT2, SNX29P1, PICK1,
GLIS1, ZNF276, PAPSS2, FKBP10, MIR4522, HARS1, TRPA1, RPL5, PCBP3, UTP23, MED22, KRT40, ARSA, GLUD1, DDX56, ITGA2, CKAP4, FSBP, PRCC, LETMD1, KRTAP4-2, PSMC5, IKZF4, SERP1, LYSMD3,
MIR3921, TAF1A, EIF3K, DDX19A, DDX27, HSD3B7, BCL7B, OGFOD2, SEC24C, TMEM250, HARBI1, NOL3, NEK7, CYB5R5, CHPF2, LOC285626, KNTC1, ADAMTS12, ABHD12, TRIM44, COPB1, WDR33, VCP, WDHD1, BCL10,
BCL2L13, BORCS8, PHF20, MSRB3, APBB3, TRIM46, TMED4, RPS23, COPS7A, STK39, STAT5B, COL24A1, CYBRD1, ME1, MIB2, CBFB, RCN1, TMEM208, SNORA21, SNHG8, IGF2BP1, CNTD1, MTF2, HTR7P1, FGF2,
MARVELD1, FARSB, DYNLRB1, BORCS8-MEF2B, SLC11A2, SKIC3, SYNCRIP, CARD16, H2AC20, ARAF, HEBP1, C14orf119, COX8A, FBXW4, FNDC4, MOV10, COQ8B, DCAF10, SNAPC3, CHMP3, PCYOX1, GGNBP2, SNORD49A, TMA7, LOC100272217,
RNF214, ENTPD7, NDUFC2-KCTD14, KXD1, MRPL51, LOC100289511, NOP58, TRAF3IP2-AS1, ACVR1B, IL32, PTP4A1, PSMC4, CEP55, PNN, TSN, MAGEF1, HCG25
